Organism: Mus musculus
Source: miEAA, miRPathDB GO Biological process mature

microRNAs (2):
- mmu-miR-141-3p
- mmu-miR-200a-3p

microRNA set: transepithelial transport
